microRNA set: AHRR
Species: Homo sapiens
Database: miEAA, NPInter precursor

microRNAs (4):
- hsa-mir-181c
- hsa-mir-6838
- hsa-mir-26a-1
- hsa-mir-181d
